Ganglioside GT2 (d18:0/24:0)
Homo sapiens, Harmonizome dataset HMDB Metabolites of Enzymes

Link: http://www.hmdb.ca/metabolites/HMDB12032
Set type: metabolite
Association: protein-metabolite associations by manual literature curation
Measurement: association by literature curation

Genes (39):
NPC2, GLTPD2, PIGK, PIGC, PIGG, PIGX, CD1B, PIGW, PLEKHA8, PIGS, PIGN, PIGM, GBA2, GLTP, GPAA1, LBP, PIGP, GM2A, PIGU, CD1D, PIGV, PIGZ, B3GNT5, PIGB, PIGO,
PIGA, PIGH, PIGQ, B3GALT5, CD1A, PIGT, PIGY, CPTP, PLEKHA8P1, PIGF, CD1E, GBGT1, CD1C, PIGL
